# hematopoietic system

Organism: Homo sapiens
Source: Harmonizome dataset TISSUES Curated Tissue Protein Expression Evidence Scores
Set type: tissue
Association: protein-tissue associations by integrating evidence from manual literature curation
Measurement: association by literature curation

The tissues concerned in production of the blood, including the bone marrow, liver, lymph nodes, spleen, and thymus. (BRENDA Tissue and Enzyme Source Ontology, BTO_0000570)

Genes (2170):
A1BG, A2M, AAGAB, AAK1, AASDH, AASDHPPT, AATF, ABCA10, ABCA13, ABCA6, ABCA7, ABCA9, ABCB10, ABCB7, ABCB9, ABCC1, ABCC10, ABCC3, ABCC4, ABCF1, ABHD16A, ABHD17A, ABHD17AP1, ABHD18, ABHD8,
ABI1, ABI3, ABL1, ABL2, ABLIM1, ABLIM3, ABO, ABRAXAS1, ABRAXAS2, ACAA1, ACACA, ACAD11, ACAD9, ACADVL, ACAN, ACAP1, ACAP2, ACAP3, ACBD3, ACBD5, ACD, ACE, ACE2, ACHE, ACIN1,
ACKR1, ACLY, ACOT13, ACOT2, ACOT8, ACP1, ACP2, ACP5, ACR, ACSL1, ACSM6, ACSS2, ACTB, ACTC1, ACTG1, ACTL7A, ACTL8, ACTN1, ACTN4, ACTR1B, ACTR3, ACTR3B, ADA, ADA2, ADAM10,
ADAM17, ADAM19, ADAM28, ADAM8, ADAMDEC1, ADAMTS13, ADAMTS17, ADAMTS18, ADAMTSL4, ADAP2, ADAR, ADARB1, ADAT2, ADCY4, ADCY6, ADD1, ADD2, ADD3, ADGRA2, ADGRE1, ADGRE5, ADGRF5, ADGRG5, ADGRG6, ADGRL1,
ADGRL4, ADH5, ADI1, ADNP, ADORA2A, ADPGK, ADPRH, ADPRM, ADRA1A, ADRA2A, ADRB2, AEBP2, AFAP1L1, AFF1, AFF2, AFF3, AFF4, AFM, AFTPH, AGAP2, AGFG1, AGO3, AGPAT4, AGT, AGTPBP1,
AGTR1, AGTR2, AHCTF1, AHCY, AHNAK, AHSA1, AHSG, AHSP, AICDA, AIDA, AIF1, AIM2, AIMP2, AIP, AIRE, AK3, AK6, AKAP1, AKAP11, AKAP13, AKAP17A, AKAP5, AKAP8, AKAP8L, AKAP9,
AKIP1, AKIRIN1, AKIRIN2, AKNA, AKR1B1, AKR1C1, AKT1S1, AKT2, ALAD, ALAS2, ALB, ALCAM, ALDH16A1, ALDH1A1, ALDH2, ALDH5A1, ALDH6A1, ALDH9A1, ALDOA, ALG11, ALG13, ALG5, ALG9, ALKBH3, ALKBH5,
ALKBH7, ALLC, ALMS1, ALOX12B, ALOX15, ALOX5AP, ALPK1, ALPL, ALS2, ALYREF, AMBP, AMBRA1, AMER1, AMMECR1, AMOTL1, AMPD2, AMPD3, AMZ2, ANAPC1, ANAPC11, ANAPC15, ANAPC2, ANAPC4, ANAPC5, ANGPTL3,
ANGPTL4, ANGPTL6, ANK1, ANKHD1, ANKIB1, ANKLE2, ANKRD11, ANKRD12, ANKRD13A, ANKRD13D, ANKRD17, ANKRD26, ANKRD27, ANKRD46, ANKS1A, ANKS6, ANLN, ANO10, ANO9, ANP32A, ANP32E, ANPEP, ANTXR1, ANTXR2, ANXA11,
ANXA3, ANXA6, ANXA9, AOAH, AOC3, AP1AR, AP1B1, AP1M1, AP1S2, AP1S3, AP2A1, AP2B1, AP3B1, AP3B2, AP3D1, AP3M1, AP4M1, AP4S1, AP5S1, APAF1, APBA1, APBB1IP, APBB2, APC, APCDD1,
APCS, APEH, APEX1, APEX2, API5, APIP, APLP1, APMAP, APOA1, APOA2, APOB, APOBEC1, APOBEC3C, APOBEC3D, APOBEC3F, APOBEC3G, APOBR, APOC3, APOC4, APOD, APOE, APOF, APOH, APOL1, APOL3,
APOL6, APOM, APP, APRT, APTX, AQP3, AR, ARAF, ARAP1, ARF6, ARFGAP1, ARFGAP2, ARFGAP3, ARFGEF1, ARFGEF2, ARFIP1, ARG1, ARG2, ARGLU1, ARHGAP1, ARHGAP11A, ARHGAP12, ARHGAP15, ARHGAP17, ARHGAP19,
ARHGAP22, ARHGAP24, ARHGAP25, ARHGAP30, ARHGAP32, ARHGAP35, ARHGAP39, ARHGAP4, ARHGAP5, ARHGAP6, ARHGAP9, ARHGDIA, ARHGDIB, ARHGEF1, ARHGEF11, ARHGEF12, ARHGEF16, ARHGEF18, ARHGEF2, ARHGEF26, ARHGEF39, ARHGEF40, ARHGEF5, ARHGEF6, ARHGEF7,
ARID1A, ARID1B, ARID3A, ARID3B, ARID4A, ARID4B, ARIH1, ARL11, ARL5A, ARL6IP4, ARL6IP5, ARL8B, ARMC1, ARMC10, ARMCX3, ARPC1A, ARPC2, ARPC3, ARPC5, ARPP21, ARRB1, ARRDC1, ARSA, ARSK, ARVCF,
ASAH1, ASAP1, ASAP2, ASB2, ASB6, ASCC2, ASCC3, ASF1A, ASGR2, ASMTL, ASPM, ASXL1, ASXL2, ATAD2, ATAD3B, ATAD5, ATF1, ATF2, ATF4, ATF6B, ATF7IP, ATG10, ATG16L2, ATG2A, ATG2B,
ATG3, ATG4B, ATG7, ATG9A, ATL1, ATL2, ATP10D, ATP11B, ATP11C, ATP13A1, ATP13A3, ATP1A1, ATP1A2, ATP1B1, ATP2A1, ATP2A2, ATP2A3, ATP2B1, ATP2B4, ATP2C1, ATP5F1A, ATP5F1B, ATP5IF1, ATP5ME, ATP5MF,
ATP5MG, ATP5MJ, ATP5PD, ATP5PO, ATP6V0D1, ATP6V1A, ATP6V1C1, ATP6V1E1, ATP6V1G1, ATP6V1G2, ATP6V1H, ATP7A, ATP8A1, ATPAF1, ATR, ATRAID, ATRIP, ATRN, ATRX, ATXN2, ATXN2L, ATXN7, ATXN7L3, AUP1, AURKA,
AURKB, AXIN1, AXIN2, AZGP1, AZU1, B2M, B3GNT1, B3GNT7, B4GALT2, B4GALT3, BABAM1, BAD, BAG1, BAG4, BAG6, BAGE3, BAHD1, BAK1, BANK1, BANP, BAP1, BARD1, BATF3, BAX, BAZ1A,
BAZ1B, BAZ2A, BBS1, BBS12, BBS9, BBX, BCAM, BCAN, BCAP31, BCAR3, BCAS3, BCAS4, BCCIP, BCHE, BCKDHA, BCL10, BCL11A, BCL11B, BCL2A1, BCL2L11, BCL2L2, BCL3, BCL7A, BCL7B, BCL7C,
BCL9, BCLAF1, BCOR, BCORL1, BCR, BDNF, BEND5, BEST3, BET1L, BEX2, BHLHE40, BICD2, BIK, BIN1, BIN2, BIRC2, BIRC3, BIRC5, BLK, BLM, BLMH, BLNK, BLOC1S3, BLOC1S5, BLOC1S6,
BLVRA, BLVRB, BMF, BMI1, BMP2K, BMP5, BMX, BNIP2, BNIP3, BOC, BOD1L1, BOK, BOLA2, BOLA2B, BOP1, BORA, BPI, BPIFB6, BPNT1, BPTF, BRAF, BRAT1, BRCA1, BRD1, BRD2,
BRD3, BRD7, BRD8, BRD9, BRF1, BRF2, BRIP1, BRME1, BRPF1, BRPF3, BRSK1, BRSK2, BRWD1, BRWD3, BSG, BST1, BST2, BTAF1, BTBD2, BTD, BTF3, BTG1, BTK, BTLA, BTN2A1,
BTN3A2, BTN3A3, BTRC, BUB1, BUB3, BUD13, BUD31, BYSL, BZW1, BZW2, C10orf105, C12orf57, C16orf54, C19orf12, C19orf47, C1GALT1C1, C1orf159, C1orf174, C1orf198, C1orf35, C1QA, C1QBP, C1QC, C1R, C1RL,
C1S, C2, C2CD2L, C2CD3, C2CD5, C2orf15, C3, C3orf38, C3orf52, C4A, C4B, C4BPA, C4BPB, C5, C6, C7, C8A, C8B, C8G, C9, C9orf78, CA1, CA11, CA5B, CAAP1,
CAB39L, CABLES2, CACFD1, CACNA1I, CACNA2D1, CACNA2D2, CACNA2D4, CACYBP, CAD, CADM1, CALCOCO1, CALCOCO2, CALHM3, CALM1, CALM2, CALM3, CALU, CAMK1, CAMK2D, CAMK2N2, CAMK4, CAMSAP1, CAMSAP2, CANX, CAP1,
CAPG, CAPN2, CAPN7, CAPN8, CAPNS1, CAPZA1, CAPZA2, CAPZB, CARD11, CARD16, CARD19, CARD8, CARD9, CARF, CARHSP1, CASC3, CASKIN2, CASP10, CASP2, CASP3, CASP4, CASP5, CASP6, CASP7, CASP8,
CASP8AP2, CASP9, CASS4, CAT, CBFA2T2, CBFA2T3, CBL, CBLL1, CBX2, CBX5, CBX8, CCAR1, CCAR2, CCDC106, CCDC137, CCDC14, CCDC15, CCDC167, CCDC25, CCDC28B, CCDC3, CCDC47, CCDC59, CCDC6, CCDC61,
CCDC85B, CCDC86, CCDC88A, CCDC88B, CCDC88C, CCDC9, CCHCR1, CCKAR, CCKBR, CCL11, CCL14, CCL15, CCL17, CCL18, CCL19, CCL21, CCL22, CCL23, CCL24, CCL25, CCL27, CCL3, CCL3L1, CCL4, CCL4L1,
CCL4L2, CCL5, CCL7, CCM2, CCNA1, CCND3, CCNE2, CCNF, CCNG1, CCNG2, CCNH, CCNI, CCNK, CCNL1, CCNL2, CCNO, CCNQ, CCNT1, CCNT2, CCNY, CCNYL1, CCP110, CCPG1, CCR1, CCR2,
CCR3, CCR4, CCR5, CCR8, CCRL2, CCT2, CCT3, CCT4, CCT5, CCT6A, CCT8, CD109, CD14, CD151, CD160, CD163, CD163L1, CD164, CD180, CD19, CD1A, CD1B, CD1C, CD1D, CD1E,
CD2, CD200, CD200R1L, CD207, CD22, CD226, CD244, CD247, CD27, CD28, CD2AP, CD2BP2, CD300A, CD300E, CD300LB, CD300LD, CD300LF, CD33, CD36, CD38, CD3D, CD3E, CD3G, CD4, CD40,
CD40LG, CD44, CD47, CD48, CD5, CD52, CD53, CD58, CD59, CD5L, CD63, CD68, CD69, CD7, CD70, CD72, CD74, CD79A, CD79B, CD80, CD82, CD83, CD84, CD8B, CD9,
CD93, CD96, CD99, CD99L2, CDA, CDC123, CDC16, CDC20, CDC23, CDC25A, CDC25B, CDC27, CDC37, CDC37L1, CDC40, CDC42, CDC42EP1, CDC42EP4, CDC5L, CDCA2, CDCA3, CDCA4, CDCA5, CDCA7, CDCA7L,
CDCA8, CDH13, CDH16, CDH5, CDH6, CDHR5, CDIP1, CDIPT, CDK1, CDK11A, CDK12, CDK13, CDK17, CDK2, CDK5RAP1, CDK5RAP2, CDK6, CDK7, CDKN2AIP, CDKN2D, CDNF, CDR2, CDS1, CDS2, CDT1,
CDV3, CDX2, CEACAM1, CEACAM3, CEACAM8, CEBPG, CEBPZ, CELF6, CENPC, CENPF, CENPM, CENPP, CENPT, CENPU, CENPV, CEP131, CEP135, CEP162, CEP164, CEP170, CEP170B, CEP192, CEP250, CEP290, CEP350,
CEP41, CEP43, CEP55, CEP57, CEP63, CEP68, CEP70, CEP72, CEP76, CEP78, CEP85L, CEP89, CEP95, CEPT1, CER1, CERK, CERS2, CERT1, CES1, CES4A, CETP, CFAP263, CFAP298, CFAP95, CFB,
CFD, CFH, CFHR1, CFI, CFL1, CFLAR, CFP, CGN, CHAF1A, CHAF1B, CHAMP1, CHAT, CHCHD3, CHD1, CHD2, CHD3, CHD4, CHD6, CHD7, CHD8, CHD9, CHEK1, CHEK2, CHERP, CHGA,
CHI3L1, CHIT1, CHKB, CHL1, CHMP2A, CHMP3, CHMP4A, CHMP5, CHMP7, CHRNA1, CHRNA10, CHRNA3, CHST15, CHST4, CHST7, CHTF18, CHTF8, CHTOP, CHUK, CIAO1, CIAO2B, CIAPIN1, CIC, CIRBP, CIRSR,
CISD1, CISD2, CIT, CIZ1, CKAP2, CKAP2L, CKAP4, CKAP5, CKLF, CKS1B, CLASP1, CLASP2, CLASRP, CLCN6, CLCN7, CLDN12, CLDN19, CLDND1, CLEC10A, CLEC12A, CLEC17A, CLEC2A, CLEC2D, CLEC3B, CLEC4D,
CLEC4E, CLEC6A, CLEC7A, CLECL1, CLIC1, CLIC4, CLINT1, CLIP1, CLIP2, CLK1, CLK3, CLLU1, CLMN, CLN3, CLN6, CLNS1A, CLPP, CLPTM1, CLPX, CLSPN, CLSTN3, CLTC, CLU, CLUH, CMC2,
CMC4, CMPK1, CMPK2, CMTM4, CMTM6, CMTM8, CNDP1, CNDP2, CNGA1, CNIH1, CNIH4, CNKSR2, CNN2, CNNM2, CNNM3, CNOT2, CNOT4, CNPPD1, CNPY3, CNR2, CNST, CNTN1, CNTN2, CNTN3, CNTN4,
CNTN6, CNTNAP2, COA3, COA8, COASY, COG3, COG4, COG5, COG6, COIL, COL11A1, COL16A1, COL1A1, COL2A1, COL6A2, COL6A3, COL6A6, COL8A2, COLQ, COPA, COPB1, COPB2, COPE, COPS3, COPS7A,
COPS7B, COPZ1, COPZ2, COQ8B, COQ9, CORO1A, CORO6, CORO7, COTL1, COX16, COX4I1, COX6B1, COX6C, COX7A2, COXFA4L3, CP, CPA6, CPAP, CPB2, CPD, CPEB1, CPEB4, CPLX3, CPN2, CPNE5,
CPNE9, CPQ, CPSF1, CPSF2, CPSF4, CPSF6, CPSF7, CPTP, CR2, CRACR2B, CRAMP1, CREB1, CREBBP, CREG1, CRIP2, CRIPT, CRISPLD2, CRKL, CRLF1, CRLF2, CRLF3, CRNKL1, CROCC, CRTC1, CRTC2,
CRTC3, CRYAA, CRYBG1, CRYBG3, CRYGS, CRYZL1, CS, CSE1L, CSF1, CSF1R, CSF2, CSF2RA, CSF3R, CSNK1D, CSNK1E, CSNK1G2, CSNK2A1, CSPG4, CSPP1, CSRNP3, CSRP1, CST3, CST5, CST6, CST7,
CSTF2, CSTF2T, CSTF3, CSTPP1, CTBP1, CTBP2, CTCF, CTDP1, CTDSP1, CTDSP2, CTDSPL2, CTIF, CTLA4, CTNNA1, CTNNB1, CTNS, CTPS1, CTR9, CTSA, CTSC, CTSD, CTSE, CTSG, CTSK, CTSL,
CTSS, CTSV, CTSZ, CTTN, CTU2, CUL4B, CUL9, CUX1, CUX2, CWC15, CWC22, CWC27, CWF19L2, CX3CL1, CX3CR1, CXCL1, CXCL11, CXCL12, CXCL13, CXCL16, CXCL2, CXCL3, CXCL5, CXCL6, CXCL8,
CXCL9, CXCR1, CXCR3, CXCR4, CXCR5, CXCR6, CXXC5, CYB561, CYB561A3, CYB561D2, CYB5A, CYB5B, CYB5R1, CYB5R3, CYB5R5, CYBB, CYBRD1, CYFIP1, CYLD, CYP11B1, CYP11B2, CYP1A1, CYP20A1, CYP21A2, CYP27A1,
CYP2C8, CYP2S1, CYP2U1, CYP4F2, CYP4F3, CYP7B1, CYREN, CYSLTR1, CYTH4, CYTIP, CYTL1, CYYR1, DAAM1, DAD1, DAG1, DAGLB, DALRD3, DAPP1, DAXX, DAZAP2, DBF4, DBH, DBI, DBN1, DBNL,
DCAF10, DCAF12, DCAF13, DCAF5, DCAF6, DCAF7, DCAF8, DCLRE1C, DCP1A, DCP1B, DCP2, DCPS, DCST2, DCSTAMP, DCTN1, DCTN2, DCXR, DDAH2, DDB1, DDB2, DDI2, DDIT4L, DDOST, DDR1, DDR2,
DDRGK1, DDT, DDTL, DDX10, DDX18, DDX20, DDX21, DDX24, DDX27, DDX41, DDX42, DDX43, DDX46, DDX51, DDX52, DDX54, DDX55, DDX59, DEDD, DEF6, DEFA1, DEFA1B, DEFA3, DEFB1, DEFB103A,
DEFB103B, DEFB106A, DEFB106B, DEFB118, DEFB119, DEFB125, DEFB127, DENND1A, DENND1B, DENND1C, DENND4A, DENND4C, DENND6A, DENR, DEPDC1B, DERL1, DERL2, DESI2, DGAT2, DGCR6, DGCR6L, DGCR8, DGKA, DGKD, DGKG,
DGLUCY, DGUOK, DHCR7, DHPS, DHX16, DHX30, DHX32, DHX34, DHX35, DHX36, DHX38, DHX40, DIAPH1, DIDO1, DIP2A, DIP2B, DIS3, DKC1, DKK3, DLG1, DLG3, DLGAP5, DLST, DLX4, DMAP1,
DMC1, DMTF1, DMTN, DMXL2, DNA2, DNAAF2, DNAAF5, DNAH1, DNAH6, DNAJA1, DNAJA2, DNAJB11, DNAJB2, DNAJB4, DNAJC1, DNAJC17, DNAJC19, DNAJC2, DNAJC21, DNAJC3, DNAJC5, DNAJC8, DNAJC9, DNALI1, DNASE1L1,
DNASE1L2, DNASE1L3, DNHD1, DNM1, DNM1L, DNM2, DNMT1, DNPH1, DNTT, DNTTIP1, DNTTIP2, DOCK10, DOCK11, DOCK2, DOCK4, DOCK5, DOCK6, DOCK7, DOCK8, DOHH, DOK1, DOK2, DOK3, DOK4, DOK7,
DOLK, DOT1L, DPEP2, DPF2, DPH2, DPH5, DPP4, DPP9, DR1, DRAP1, DRD5, DRG2, DRP2, DSC2, DSG2, DSN1, DSP, DSTN, DSTYK, DTD1, DTL, DTNBP1, DTX1, DTX2, DTX3L,
DUS3L, DUSP2, DUSP22, DUSP5, DUSP7, DUT, DVL2, DYNC1H1, DYNC1I1, DYNC1I2, DYNC1LI1, DYNLRB1, DYRK1A, DYSF, E2F1, E2F3, E2F5, E2F6, E2F8, E4F1, EAF2, EAPP, EBAG9, EBI3, ECE1,
ECH1, ECM1, ECT2, EDC3, EDC4, EDEM1, EDRF1, EED, EEF1A1, EEF1B2, EEF1D, EEF1E1, EEF1G, EEF2, EEF2K, EEPD1, EFCAB11, EFHD1, EFHD2, EFNA4, EGFLAM, EGLN1, EGR1, EGR2, EGR3,
EHBP1, EHBP1L1, EHD1, EHD3, EHMT1, EHMT2, EI24, EIF1B, EIF2A, EIF2AK2, EIF2B3, EIF2B4, EIF2B5, EIF2S1, EIF2S2, EIF2S3, EIF3A, EIF3B, EIF3C, EIF3CL, EIF3D, EIF3F, EIF3G, EIF3J, EIF3K,
EIF3L, EIF3M, EIF4A2, EIF4A3, EIF4B, EIF4E2, EIF4EBP1, EIF4EBP2, EIF4EBP3, EIF4ENIF1, EIF4G1, EIF4G2, EIF4G3, EIF4H, EIF5, EIF5A, EIF5B, EIF6, ELANE, ELAVL1, ELF1, ELF2, ELF4, ELK1, ELK4,
ELMO1, ELMOD3, ELP2, ELP3, ELP5, EMB, EMC1, EMC3, EMC4, EMD, EME1, EME2, EMILIN1, EMILIN2, EML3, EML4, EMP1, EMP2, EMP3, EMSY, ENAH, ENC1, ENDOD1, ENGASE, ENO1,
ENO2, ENPEP, ENPP1, ENSA, ENTPD5, ENTREP1, ENTREP3, ENY2, EOGT, EOMES, EP300, EP400, EPB41, EPB41L2, EPB41L5, EPB42, EPCAM, EPHX2, EPN1, EPOR, EPRS1, EPS15, EPS15L1, EPX, ERAP1,
ERAP2, ERBIN, ERC1, ERCC6L, ERF, ERG, ERG28, ERI1, ERLIN1, ERLIN2, ERN1, ERO1B, ERP44, ESAM, ESCO1, ESCO2, ESF1, ESM1, ESPL1, ESYT1, ESYT2, ETF1, ETS1, ETV3, ETV6,
ETV7, EVI2B, EVL, EWSR1, EXOC1, EXOC2, EXOC3, EXOC3L1, EXOC4, EXOC8, EXOG, EXOSC10, EXOSC2, EXOSC5, EXOSC9, EZH2, F11, F11R, F12, F13A1, F13B, F2, F2RL2, F2RL3, F5,
F8, F8A1, F8A2, F8A3, FAAH, FAAP100, FADD, FAF1, FAF2, FAHD2A, FAM107B, FAM110B, FAM114A2, FAM120A, FAM133B, FAM13A, FAM156A, FAM162A, FAM169A, FAM171A2, FAM24B, FAM32A, FAM76B, FAM8A1, FANCA,
FANCC, FANCD2, FANCE, FANCI, FAP, FARP2, FARS2, FARSA, FARSB, FAS, FASLG, FASN, FASTK, FASTKD1, FAT1, FAT2, FAT4, FBF1, FBP1, FBRSL1, FBXL12, FBXL20, FBXO3, FBXO38, FBXO4,
FBXO44, FBXO8, FBXW11, FBXW9, FCAMR, FCAR, FCER1G, FCER2, FCGBP, FCGR1A, FCGR1BP, FCGR2B, FCGR2C, FCGR3A, FCGR3B, FCHO1, FCMR, FCN2, FCN3, FCRL1, FCRL2, FCRL3, FCRL4, FCRL5, FCRL6,
FCRLA, FCRLB, FCSK, FDCSP, FEN1, FERMT2, FERMT3, FETUB, FGA, FGB, FGD2, FGD3, FGD5, FGF16, FGF2, FGFBP2, FGFR1, FGFR1OP2, FGFR2, FGFR4, FGG, FGL2, FHL1, FHL2, FHOD1,
FIP1L1, FIS1, FIZ1, FKBP10, FKBP11, FKBP15, FKBP1A, FKBP3, FKBP4, FKBP5, FLCN, FLI1, FLII, FLNA, FLNB, FLNC, FLOT1, FLT3, FLT3LG, FLT4, FLVCR1, FLVCR2, FMC1, FMNL1, FN1,
FNBP1, FNBP4, FNDC1, FNIP1, FNIP2, FOLR1, FOLR3, FOS, FOSB, FOSL1, FOXC1, FOXD3, FOXJ2, FOXJ3, FOXK1, FOXK2, FOXM1, FOXN1, FOXN3, FOXO1, FOXO3, FOXO4, FOXP1, FPGS, FPR2,
FRA10AC1, FRAS1, FREM2, FRK, FRMD1, FRMD4B, FRMPD4, FRY, FRYL, FRZB, FSTL1, FTSJ1, FTSJ3, FUBP1, FUBP3, FUCA1, FUCA2, FUNDC1, FUNDC2, FUOM, FURIN, FUS, FUT3, FUT4, FUT5,
FUT7, FXR1, FXR2, FXYD5, FXYD6, FYB1, FYCO1, FYN, FYTTD1, FZD5, FZR1, G3BP1, G3BP2, G6PD, GAA, GAB2, GAB3, GABARAPL1, GAK, GAL, GALNT10, GALNT2, GALNT5, GALNT6, GALT,
GAMT, GANAB, GANC, GAPDH, GAPT, GAPVD1, GAREM2, GAS2L1, GAS6, GAS7, GATA1, GATA3, GATAD2A, GATAD2B, GATB, GBA2, GBE1, GBF1, GBP1, GBP2, GBP4, GBP5, GCA, GCDH, GCFC2,
GCH1, GCN1, GCSAM, GDAP1, GDE1, GDPD2, GEM, GEMIN5, GET4, GFAP, GFI1B, GFPT1, GFPT2, GGA1, GGA2, GGPS1, GGT1, GGT7, GHRL, GIGYF1, GIGYF2, GIMAP1, GIMAP4, GIMAP5, GIMAP8,
GINS2, GINS4, GIT1, GIT2, GJA4, GJB2, GK, GK5, GLA, GLB1, GLCCI1, GLDC, GLE1, GLG1, GLIPR1L2, GLMN, GLMP, GLO1, GLRX, GLRX3, GLRX5, GLYR1, GMEB2, GMFG, GMIP,
GMPPA, GMPR2, GMPS, GNA11, GNA13, GNA14, GNAQ, GNB1, GNB5, GNG2, GNG5, GNGT1, GNGT2, GNL1, GNL3, GNLY, GOLGA4, GOLGA5, GOLGA7, GOLGA8A, GOLGA8B, GOLGB1, GOLM1, GOLM2, GOLT1B,
GOPC, GORASP1, GORASP2, GOSR1, GP1BA, GP1BB, GP5, GP6, GP9, GPA33, GPATCH2, GPATCH8, GPBAR1, GPBP1L1, GPD1, GPD2, GPHN, GPHRA, GPHRB, GPI, GPKOW, GPLD1, GPN1, GPN3, GPNMB,
GPR107, GPR132, GPR137B, GPR171, GPR18, GPR183, GPR65, GPRASP2, GPS1, GPSM1, GPSM2, GPSM3, GPX3, GPX7, GRAMD1A, GRAP, GRAP2, GRB10, GRB2, GRIK1, GRIK3, GRIK5, GRIP2, GRIPAP1, GRK2,
GRK6, GRM3, GRN, GRSF1, GSAP, GSC, GSDMD, GSDME, GSK3A, GSK3B, GSKIP, GSN, GSR, GSTA2, GSTK1, GSTM4, GSTP1, GSTT1, GTF2B, GTF2F1, GTF2H2, GTF2H4, GTF2I, GTF2IRD1, GTF3C1,
GTF3C2, GTF3C3, GTF3C4, GTF3C5, GTPBP1, GTPBP3, GTPBP4, GTPBP8, GTSE1, GUCA2B, GUK1, GUSB, GUSBP1, GXYLT1, GYPA, GYPC, GYPE, GYS1, GZMA, GZMB, GZMH, GZMK, GZMM, H1-10, H1-2,
H1-3, H1-4, H1-5, H2AC11, H2AC13, H2AC15, H2AC16, H2AC17, H2AC20, H2BC10, H2BC21, H2BC4, H2BC5, H2BC6, H2BC7, H2BC8, H3-3A, H3-3B, H3C1, H3C10, H3C11, H3C12, H3C13, H3C14, H3C15,
H3C2, H3C3, H3C4, H3C6, H3C7, H3C8, H4C1, H4C11, H4C12, H4C13, H4C14, H4C15, H4C16, H4C2, H4C3, H4C4, H4C5, H4C6, H4C8, H4C9, HABP2, HACD3, HACL1, HADHA, HADHB,
HAL, HAMP, HAPLN3, HAS1, HASPIN, HAUS1, HAUS2, HAUS4, HAUS5, HAUS6, HAVCR2, HBA1, HBA2, HBB, HBD, HBEGF, HBM, HBS1L, HBZ, HCAR1, HCAR2, HCFC1, HCK, HCLS1, HDAC1,
HDAC10, HDAC2, HDAC3, HDAC4, HDAC7, HDAC9, HDC, HDGF, HDGFL3, HDHD5, HDLBP, HEATR1, HEATR6, HEBP2, HECA, HECTD4, HEG1, HELB, HELQ, HELZ, HERC1, HERC2, HERC4, HERC6, HEXD,
HEXIM1, HGD, HGF, HGFAC, HHEX, HIGD1A, HIKESHI, HINT1, HIPK1, HIRA, HIRIP3, HIVEP1, HIVEP2, HJURP, HK2, HK3, HLA-A, HLA-B, HLA-C, HLA-DMB, HLA-DOA, HLA-DOB, HLA-DPA1, HLA-DPB1, HLA-DQA1,
IFT38, INTS11, INTS13, JAML, KNL1, LRMDA, LTAP1, MACROH2A1, MIA2, MIDEAS, MIGA2, MPIG6B, MTRES1, MTRFR, MUCL3, NIBAN1, NIBAN2, PGGHG, POLR1G, PRMT2IP, PRXL2B, PSME3IP1, PUDP, RACK1, RAMAC,
RETREG2, RETREG3, RIPOR2, SELENOH, SINHCAF, SLF2, SMIM29, SPOUT1, TAMALIN, TASOR, TLE5, TMEM267, TRMO, TSLIG2, VPS26C, VPS50, VSIR, WASHC2A, WASHC2C, ZFTRAF1
